# GOBP_VESICLE_MEDIATED_TRANSPORT_BETWEEN_ENDOSOMAL_COMPARTMENTS

Organism: Homo sapiens
Source: MSigDB 2026.2.Hs, GO biological process

vesicle-mediated transport between endosomal compartments

Members (44):
AKTIP, ANKRD27, ATG14, BECN1, CHMP3, DAB2, DENND10, DMXL1, DMXL2, DNAJC13, EEA1, EMP2, EZR, FHIP1B, HOOK1, HOOK2, HOOK3, KIF16B, LMTK2, MAP2K1, MAP2K2, MAPK1, MAPK3, MSN, MTMR2,
NF2, PIK3C3, PIK3R4, PTPN23, RAB21, RAB5A, RAB7A, RDX, RILP, SNF8, SNX12, SNX16, SNX3, SRC, STX8, VPS11, WASH3P, WDR81, WDR91

Exact source: GO:0098927
